alcohol-related neurodevelopmental disorder
Drosophila melanogaster, Alliance of Genome Resources disease annotations

A fetal alcohol spectrum disorder that results in central nervous system dysfunction and behavioral and/or cognitive deficits due to prenatal alcohol exposure.

Identifier: DOID:0050667
Synonyms: ARND; static encephalopathy
Parent terms: is a fetal alcohol spectrum disorder

Associated genes (3):
- Dmtn (Dementin): implicated, CEA (Mi{MIC}Dmtn<MI08519>) PMID:33961967; CEA (P{GawB}Dmtn<RF61>) PMID:33961967; CEA (P{EPgy2}Dmtn<EY08071>) PMID:33961967
- Indy (I'm not dead yet): implicated, CEA (P{lacW}Indy<206>) PMID:33961967
- mth (methuselah): implicated, CEA (P{lacW}mth<1>) PMID:33961967
